# RISC complex

Organism: Candida albicans SC5314
Source: Gene Ontology annotations
Aspect: cellular component
Evidence codes: IEA electronic annotation

A ribonucleoprotein complex that contains members of the Argonaute family of proteins, small interfering RNAs (siRNAs) or microRNAs (miRNAs), and miRNA or siRNA-complementary mRNAs, in addition to a number of accessory factors. The RISC complex is involved in posttranscriptional repression of gene expression through downregulation of translation or induction of mRNA degradation.

Genes annotated directly (1):
- CAALFM_CR09330CA (uncharacterized protein): part of, IEA

Identifier: GO:0016442
Synonyms: RNA-induced silencing complex
Parent terms: is a RNAi effector complex
